# PMC7579924-12920 2020 778 MOESM2 ESM.xlsx-AA-Gene 2 TEAD1

Organism: Homo sapiens
Source: Enrichr library Rummagene transcription factors
Set type: gene sets mined from supplementary tables of open-access papers
Resource: https://rummagene.com/

Genes (47):
- KCNK5 (potassium two pore domain channel subfamily K member 5)
- U2AF1 (U2 small nuclear RNA auxiliary factor 1)
- NAT1 (N-acetyltransferase 1)
- S100A8 (S100 calcium binding protein A8)
- TFF1 (trefoil factor 1)
- SKP2 (S-phase kinase associated protein 2)
- RBM15 (RNA binding motif protein 15)
- FANCE (FA complementation group E)
- PLAAT1 (phospholipase A and acyltransferase 1)
- TPM3 (tropomyosin 3)
- PRKY (protein kinase Y-linked (pseudogene))
- KIF2C (kinesin family member 2C)
- KCNN4 (potassium calcium-activated channel subfamily N member 4)
- CSNK1A1 (casein kinase 1 alpha 1)
- NAT2 (N-acetyltransferase 2)
- CA12 (carbonic anhydrase 12)
- PADI2 (peptidyl arginine deiminase 2)
- IFI44L (interferon induced protein 44 like)
- MMP1 (matrix metallopeptidase 1)
- MARCO (macrophage receptor with collagenous structure)
- TYMS (thymidylate synthetase)
- SOX10 (SRY-box transcription factor 10)
- LRP8 (LDL receptor related protein 8)
- IGF2BP2 (insulin like growth factor 2 mRNA binding protein 2)
- RABEP1 (rabaptin, RAB GTPase binding effector protein 1)
- STC2 (stanniocalcin 2)
- SOX11 (SRY-box transcription factor 11)
- KIF20A (kinesin family member 20A)
- IL6ST (interleukin 6 cytokine family signal transducer)
- IFRD1 (interferon related developmental regulator 1)
- RASAL1 (RAS protein activator like 1)
- NFIB (nuclear factor I B)
- LAMP3 (lysosome associated membrane protein 3)
- SRD5A1 (steroid 5 alpha-reductase 1)
- LCN2 (lipocalin 2)
- VGLL1 (vestigial like family member 1)
- ESR1 (estrogen receptor 1)
- PLCG2 (phospholipase C gamma 2)
- MET (MET proto-oncogene, receptor tyrosine kinase)
- FOXA1 (forkhead box A1)
- PRKX (protein kinase cAMP-dependent X-linked catalytic subunit)
- PPP2CB (protein phosphatase 2 catalytic subunit beta)
- TRIM2 (tripartite motif containing 2)
- INAVA (innate immunity activator)
- THBS1 (thrombospondin 1)
- ERGIC3 (ERGIC and golgi 3)
- RIPK4 (receptor interacting serine/threonine kinase 4)

Study: PMC7579924
